GO term: regulation of corticotropin secretion
Species: Macaca mulatta
Database: Gene Ontology annotations
Description: Any process that modulates the frequency, rate or extent of the regulated release of corticotropic hormone from a cell.
Identifier: GO:0051459
Synonyms: regulation of ACTH secretion; regulation of adrenocorticotropic hormone secretion; regulation of adrenocorticotropin secretion; regulation of adrenotropin hormone secretion; regulation of adrenotropin secretion; regulation of corticotropic hormone secretion
Parent terms: is a regulation of endocrine process; is a regulation of peptide hormone secretion
Regulates: regulates corticotropin secretion
Child terms with annotated genes: negative regulation of corticotropin secretion (1); positive regulation of corticotropin secretion (3)
Aspect: biological process
Evidence codes: IEA electronic annotation

Genes annotated directly (1):
- CRHBP (corticotropin releasing hormone binding protein): involved in, IEA

Further genes annotated to more specific terms (3):
- CRH (corticotropin releasing hormone)
- CRHR1 (corticotropin releasing hormone receptor 1)
- UCN (urocortin)
